# Decreased methylmalonyl-CoA mutase activity

Organism: Homo sapiens
Source: Human Phenotype Ontology gene annotations

An abnormality of Krebs cycle metabolism that is characterized by a decreased rate of methylmalonyl-CoA mutase activity.

Genes with this phenotype in their diseases (5):
- MMADHC (metabolism of cobalamin associated D): methylmalonic aciduria and homocystinuria type cblD (OMIM:277410)
- MMACHC (metabolism of cobalamin associated C): methylmalonic aciduria and homocystinuria type cblC (OMIM:277400, 3/3)
- MMAA (metabolism of cobalamin associated A): methylmalonic aciduria, cblA type (OMIM:251100)
- PRDX1 (peroxiredoxin 1): methylmalonic aciduria and homocystinuria type cblC (OMIM:277400, 3/3)
- MMAB (metabolism of cobalamin associated B): methylmalonic aciduria, cblB type (OMIM:251110, 3/3)

Identifier: HP:0003210
Synonyms: Decreased methylmalonyl CoA mutase activity
Parent terms: is a Abnormality of Krebs cycle metabolism
